Organism: Mus musculus
Source: Mouse Genome Informatics, Mammalian Phenotype annotations of single-gene genotypes

Genes whose perturbation gives this phenotype (17):
- Hoxa5 (homeobox A5): Hoxa5<tm1Rob>/Hoxa5<tm1Rob> PMID:17003488
- Ltbp4 (latent transforming growth factor beta binding protein 4): Ltbp4<Gt(U3Cre)1Vmel>/Ltbp4<Gt(U3Cre)1Vmel> PMID:20106877; Ltbp4<Gt(U3Cre)1Vmel>/Ltbp4<Gt(U3Cre)1Vmel> PMID:12208849; Ltbp4<Gt(E301B04)Wrst>/Ltbp4<Gt(E301B04)Wrst> PMID:25713297
- Cav1 (caveolin 1, caveolae protein): Cav1<tm1Mls>/Cav1<tm1Mls> PMID:18849439
- Efemp2 (epidermal growth factor-containing fibulin-like extracellular matrix protein 2): Efemp2<tm1Dgen>/Efemp2<tm1Dgen> PMID:16478991
- Lox (lysyl oxidase): Lox<tm1Soin>/Lox<tm1Soin> PMID:16192629
- Slc2a10 (solute carrier family 2 (facilitated glucose transporter), member 10): Slc2a10<G128E>/Slc2a10<G128E> PMID:19028722
- Pdgfa (platelet derived growth factor, alpha): Pdgfa<tm1Cbet>/Pdgfa<tm1Cbet> PMID:8681381
- Ctsa (cathepsin A): Ctsa<tm1.1Avps>/Ctsa<tm1.1Avps> PMID:18391110
- Cela1 (chymotrypsin-like elastase family, member 1): Cela1<em1Rjv>/Cela1<em1Rjv> PMID:29420065
- Fgf10 (fibroblast growth factor 10): Fgf10<tm1Ska>/Fgf10<Tg(Myl3-lacZ)24Buck> PMID:15800000
- Fut8 (fucosyltransferase 8): Fut8<tm1Nta>/Fut8<tm1Nta> PMID:16236725
- Sftpc (surfactant associated protein C): Sftpc<tm1Swg>/Sftpc<tm1Swg> PMID:12519727
- Tlr4 (toll-like receptor 4): Tlr4<tm1Aki>/Tlr4<tm1Aki> PMID:17053835
- Mmp14 (matrix metallopeptidase 14 (membrane-inserted)): Mmp14<tm1Hbh>/Mmp14<tm1Hbh> PMID:15739229
- Tgfb3 (transforming growth factor, beta 3): Tgfb3<tm1Jhg>/Tgfb3<tm1Jhg> PMID:10600892
- Sftpd (surfactant associated protein D): Sftpd<tm1Jhf>/Sftpd<tm1Jhf> PMID:10801980
- Itga8 (integrin alpha 8): Itga8<tm1Lfr>/Itga8<tm1Lfr> PMID:19769957

Phenotype: abnormal pulmonary elastic fiber morphology
any structural anomaly of a slender connective tissue fiber in pulmonary tissue characterized by great elasticity
Identifier: MP:0003209
Synonyms: abnormal pulmonary elastic fibre morphology
Parent terms: is a abnormal lung morphology
